Organism: Homo sapiens
Source: miEAA, miRTarBase mature

microRNAs (93):
hsa-miR-101-3p, hsa-miR-1200, hsa-miR-1247-3p, hsa-miR-1281, hsa-miR-1304-3p, hsa-miR-1305, hsa-miR-132-3p, hsa-miR-1343-3p, hsa-miR-142-3p, hsa-miR-143-3p, hsa-miR-155-5p, hsa-miR-15a-5p, hsa-miR-15b-5p, hsa-miR-16-5p, hsa-miR-18b-5p, hsa-miR-195-5p, hsa-miR-1972, hsa-miR-20a-3p, hsa-miR-219b-3p, hsa-miR-23a-5p, hsa-miR-23b-5p, hsa-miR-25-5p, hsa-miR-302f, hsa-miR-30a-5p, hsa-miR-30c-1-3p,
hsa-miR-30c-2-3p, hsa-miR-3163, hsa-miR-335-3p, hsa-miR-34c-3p, hsa-miR-3662, hsa-miR-3675-3p, hsa-miR-383-5p, hsa-miR-3913-3p, hsa-miR-424-5p, hsa-miR-4258, hsa-miR-4284, hsa-miR-4324, hsa-miR-4485-5p, hsa-miR-4537, hsa-miR-4650-5p, hsa-miR-4684-5p, hsa-miR-4708-5p, hsa-miR-4713-5p, hsa-miR-4732-3p, hsa-miR-4770, hsa-miR-4772-5p, hsa-miR-4775, hsa-miR-489-3p, hsa-miR-497-5p, hsa-miR-498-5p,
hsa-miR-544a, hsa-miR-544b, hsa-miR-548aa, hsa-miR-548ap-3p, hsa-miR-548as-3p, hsa-miR-548at-3p, hsa-miR-548ay-3p, hsa-miR-548c-3p, hsa-miR-548e-5p, hsa-miR-548t-3p, hsa-miR-5681b, hsa-miR-576-5p, hsa-miR-582-5p, hsa-miR-590-3p, hsa-miR-593-3p, hsa-miR-6088, hsa-miR-629-3p, hsa-miR-655-5p, hsa-miR-658, hsa-miR-660-3p, hsa-miR-6719-3p, hsa-miR-6731-5p, hsa-miR-6742-3p, hsa-miR-6771-3p, hsa-miR-6783-3p,
hsa-miR-6788-5p, hsa-miR-6791-3p, hsa-miR-6818-3p, hsa-miR-6828-5p, hsa-miR-6829-3p, hsa-miR-6838-5p, hsa-miR-6852-5p, hsa-miR-6867-3p, hsa-miR-6871-5p, hsa-miR-6878-5p, hsa-miR-6890-3p, hsa-miR-6895-3p, hsa-miR-7108-3p, hsa-miR-8085, hsa-miR-922, hsa-miR-939-3p, hsa-miR-942-5p, hsa-miR-95-5p

microRNA set: NCKAP1
